Disease: palmoplantar keratoderma and woolly hair
Species: Xenopus laevis
Database: Alliance of Genome Resources disease annotations
Description: A nonepidermolytic palmoplantar keratoderma characterized by striate palmoplantar keratoderma, sparse and woolly hair, leukonychia, and the absence of cardiomyopathy symptoms or findings on echocardiography and electrocardiogram that has material basis in homozygous mutation in the KANK2 gene on chromosome 19p13.2.
Identifier: DOID:0070554
Synonyms: keratoderma with woolly hair type IV; PPKWH; SFWHS; Skin Fragility-Woolly Hair Syndrome; woolly hair-palmoplantar keratoderma syndrome type 4
Parent terms: is a nonepidermolytic palmoplantar keratoderma; is a autosomal recessive disease; is a familial woolly hair syndrome
Child terms with annotated genes: Carvajal syndrome (2)
Evidence codes: IEA electronic annotation

Associated genes (2):
- kank2.S (KN motif and ankyrin repeat domains 2 S homeolog): implicated via orthology, IEA based on KANK2 (Hsa)
- kank2.L (KN motif and ankyrin repeat domains 2 L homeolog): implicated via orthology, IEA based on KANK2 (Hsa)

Further genes annotated to more specific terms (2):
- dsp.L (desmoplakin L homeolog)
- dsp.S (desmoplakin S homeolog)
